# SRCAP (Snf2 related CREBBP activator protein)

Organism: Homo sapiens
Source: ChEA3 tissue library, breast
Content: genes co-expressed with the factor in samples of this tissue

Co-expressed genes (300):
CREBBP, KMT2D, HCFC1, SRRM2, SPEN, ZNF142, NUP214, MED12, ATN1, PRR12, POM121C, ARID1A, NCOR2, YLPM1, SETD1B, EP300, SAMD4B, ZNF609, RREB1, PRRC2B, MTCL2, RERE, RP11-384K6.6, RP11-274B21.2, RAI1,
EP400, POM121, SIPA1L3, KMT2A, PRRC2A, TNRC18, PCNX3, CCDC97, KMT2B, SCAF4, CIC, PRRC2C, R3HDM2, MGRN1, INTS1, SP2, MT-ND5, CICP14, CABIN1, UBAP2L, RP11-206L10.2, HUWE1, POLR2A, GPATCH8, SHANK2,
ZMIZ1, ZC3H4, CAMTA2, RP11-958N24.1, MAU2, ZNF592, PHF12, BICRA, CRTC3, RBM33, ARID1B, PTPN23, ZNF646, GATAD2B, NCOA6, ARHGEF11, FBXL14, SPDYE16, PACS1, ASH1L, POGZ, PPP1R10, PKD1P1, HECTD4, DVL3,
ATF7, ZMIZ2, BCL9L, ZC3H7B, NFIC, PRDM2, PHF8, ATXN2L, SPDYE1, TRRAP, SMARCC2, CUL9, PPRC1, ASB16, PHF21A, PTPRF, ZNF384, KANSL1, TNRC6C, NUMA1, PHC1P1, ADGRL1, SYMPK, ATXN7L1, MLXIP,
MRTFB, PHACTR4, EIF4ENIF1, ANKS1A, PDPK2P, MLLT6, ATXN2, RPRD2, LENG8, RNF44, WDTC1, FOXP4, DENND4B, SPDYE5, PKD1, ANKRD17, NPIPB4, CHERP, SZT2, RAPGEF1, RP11-291L22.9, ATG2A, GBF1, SKI, KCNC4,
DOT1L, LTBP3, FAM157A, WASH5P, FBRSL1, VAC14, WIZ, HIVEP1, WNK1, ARHGEF17, RPTOR, ZFP41, NFAT5, BCORL1, LRCH4, PKD1P6, RP11-1212A22.1, SF1, MAST2, SELENON, NOTCH3, WDR81, WDR24, PPP1R12B, AHDC1,
BP-2171C21.5, SMG1, SPDYE2, NFIX, SEC16A, BCL9, CEP170B, ARHGEF34P, ZC3H3, WNK2, SYNGAP1, UBR4, HSPE1P28, RNF31, NHSL3, MBD6, NISCH, ZCCHC14, PI4KA, SETD5, INTS3, ZNF213, PROB1, MAML1, KMT2E,
HTT, TBC1D10B, FBRS, UBAP2, UBN2, TRIM14, SOX10, BRD4, ZNF865, NEURL4, NOL4L, MAP3K11, SPDYE6, FOXJ2, ARHGAP35, ZBTB12BP, BBS1, PIP5K1C, SNAPC4, MAN2A2, TULP4, TP53I11, PROSER3, IQSEC1, UNK,
BRD2, GGA1, PCDHGC4, SYVN1, RP11-274B21.1, SIDT2, POU5F1P4, SRRM1, CBX7, HNRNPUL1, PPARD, KDM2A, SCAP, RP11-214K3.5, DOCK6, HDAC5, UBN1, HERC2, KDM6B, MEF2D, WASF2, PPIL2, CASZ1, ARHGEF10L, ANKHD1,
NCKAP5, MROH1, TNK2, CNNM3, RNF213, SLC26A1, SLC12A7, TRIM26, ARHGAP17, SMARCA4, TLE2, SGSH, NCKAP5L, MARF1, ANKRD11, NHSL1, MTND4P14, SLC25A44, TUBG1P, LARP1, BAHCC1, KCTD13, OBSCN, TAB1, RP11-274B21.4,
PLEKHG2, SPDYE3, BRPF3, STAG3, RP11-184I16.3, ZMYM3, CAPN15, ANKHD1-EIF4EBP3, NIP7P3, FIZ1, ACTG1P21, MARK2, PCLO, REPIN1, CAMSAP3, DEPDC5, AC005077.14, MTRNR2L2, DGKZ, SARM1, TMEM94, OBSL1, NBEAL2, SLC9A1, BRD1,
CUL7, NPIPB5, SNRNP200, NCOA1, TMEM63A, BPTF, EHMT2, PLXNB2, AGRN, SIX5, TSC2, ZNF687, DCHS1, TAF1C, ICOSLG, RUSF1, ZNF746, RP11-927P21.6, PAK4, TUBGCP6, SH3BP2, EP400P1, AC093162.5, AC138969.4, RAB11FIP1P1
